EIF2AK4 (eukaryotic translation initiation factor 2 alpha kinase 4)
Homo sapiens, KEA3, ARCHS4.coexp library

Content: genes co-expressed with the kinase across public RNA-seq samples

Co-expressed genes (300):
UBFD1, CNOT12, VRTN, HNRNPAB, CNOT1, VCL, CKAP5, ACLY, TEAD1, GCN1, TNFRSF10B, LAMB2, USO1, TSLIG3A, VARS1, TRIM71, AJUBA, ECPAS, EHD2, LZTS2, DBN1, TPX2, ASCC3, GREM1, KPNB1,
NDST1, SND1, ADAMTS12, DESI2, LTBP2, HHLA1, HYOU1, AHCY, CDC42BPB, KHSRP, UACA, CAPRIN1, NT5DC2, ZSCAN10, FGF2, SELENON, USP44, IGF2BP3, JARID2, ARSJ, CALD1, UTP20, MYO1C, QSER1, RCC2,
GTF3C1, CARM1, YBX1, URB1, GLI2, PDIA4, CYP2S1, EIF3A, EPHB4, PPP1R14B, PALM2AKAP2, LARP1, SMURF2, SLC16A1, ACACA, VIM, NCKAP1, KDM1A, PXDN, IPO7, MAPKAP1, HMGA1, RCN1, FLNB, GANAB,
EVC, HEATR1, CAVIN1, CLTC, NUP205, MARVELD1, EIF3B, RAB34, NLN, MRC2, GPR176, TNPO1, CLMP, ZBTB12, ZC3H7B, PIP5K1A, C13orf42, DNMT3B, TRIM28, SEPHS1, PODXL, PKM, SERBP1, FN1, EXT2,
INCENP, FLNA, POLR1A, TCOF1, LGALS1, DNAJC13, GPX8, FKBP10, ADAMTS7, TRNP1, ARHGAP11A, JPT2, CHAF1A, KIF7, FAT1, SEPTIN10, MYH9, IGF2BP1, WWC2, EEF2, HNRNPU, ICMT, HMGA2, SHC1, BLTP2,
PABPC4, NUCKS1, SLC38A2, SYDE1, LOXL2, PTK7, DDB1, TJP1, LAMC1, NACC1, PHC1, MMP14, PDCD11, ADAM9, KIF5B, CBX1, MTHFD1L, CECR2, LARS1, ERCC2, AMOTL1, RRAS2, RRBP1, CALU, FGFR1,
IPO5, SFRP1, ABL1, G3BP1, CHD4, YES1, PHC1P1, FRAS1, CANX, DSG2, CTNNA1, SEC61A1, THBS1, COL6A3, BUB1B, XPOT, ETF1, PRKDC, KTN1, NCAPG2, HDLBP, ITGB5, CLIC4, GALNT2, MLEC,
LMNB2, VEGFC, POU5F1, LRRC59, EIF4B, AMOTL2, LOX, FZD7, SUPT16H, NFE2L1, CAV1, TUBB6, FBN1, TPM4, CEP55, CDC25A, SALL2, ADGRA3, UGGT1, FERMT2, XRCC5, SYNCRIP, CRIM1, PAWR, NIBAN2,
GTF2I, MYO1B, BCAR1, UBE3C, DDX21, HSPD1, RAI14, PLOD1, PAICS, RYK, EIF4G1, PTPN11, FOXD1, KIFC1, DOCK1, PARP1, EPRS1, WNT5B, AP3D1, GPC4, SERPINH1, MDN1, LOXL1, COL12A1, RBM15B,
CKAP4, SSR3, XPO1, RAD23B, ILF3, CAPN2, SH3BP4, SPRY4, PTPN14, EXT1, ITGB1, FSCN1, IRS1, COL5A1, MFGE8, B4GALT2, P3H3, PARVA, EIF3C, LRRK1, PLCB3, LIN28A, HUWE1, CTNNAL1, ITGA3,
TEAD2, FOXL1, ACTN1, KIRREL1, TENT5B, TRIP12, SLC12A4, DDR2, TKT, TRIP6, MYH10, GNG12, LRPPRC, LMNB1, CRTAP, USP9X, HDGF, SLC7A3, IGF2BP2, ITGAV, COL6A1, GARS1, TRIO, ANLN, RASSF8,
COL4A2, MTOR, FSTL1, CLDN6, TARS1, SMARCC1, CALR, TRAM2, ANAPC1, HNRNPL, NSD1, LMAN1, LAMB1, MYOF, CCND1, CAD, NCAPD2, CHST3, FRMD6, DAG1, NT5E, DAZAP1, SSRP1, SEPTIN11, GAS6
